iron-sulfur cluster assembly
Sus scrofa, Gene Ontology annotations

The incorporation of iron and exogenous sulfur into a metallo-sulfur cluster.

Identifier: GO:0016226
Synonyms: iron-sulphur cluster assembly
Parent terms: is a metallo-sulfur cluster assembly
Child terms with annotated genes: [2Fe-2S] cluster assembly (9); [4Fe-4S] cluster assembly (3)
Aspect: biological process
Evidence codes: IBA biological aspect of ancestor; IEA electronic annotation

Genes annotated directly (2):
- CIAO3 (cytosolic iron-sulfur assembly component 3): involved in, IBA; IEA
- HSPA9 (heat shock protein family A (Hsp70) member 9): involved in, IBA; IEA

Genes annotated directly: involved in, IEA (10):
A0A8D0YZP3, ABCB7, CIAO2A, GLRX3, HSCB, ISCU, MMS19, NDOR1, NFU1, NUBPL

Genes annotated directly: involved in, IEA; IBA (9):
A0A287B4H3 CIAO1 CIAPIN1 FXN ISCA1 ISCA2 LYRM4 NUBP1 NUBP2

Further genes annotated to more specific terms (4):
NFS1, NDUFAB1, FDX2, GLRX5
